Veillonella parvula: curated Gene Ontology annotations
Source: UniProt-GOA
Evidence codes: EXP inferred from experiment

plasma membrane (cellular component, GO:0005886)
- mmdE (Methylmalonyl-CoA decarboxylase subunit epsilon): located in, EXP PMID:6852015; located in, EXP PMID:7070502; located in, EXP PMID:6692834
- mmdB (Methylmalonyl-CoA decarboxylase subunit beta): located in, EXP PMID:7070502; located in, EXP PMID:6852015; located in, EXP PMID:6692834
- mmdD (Methylmalonyl-CoA decarboxylase subunit delta): located in, EXP PMID:6692834; located in, EXP PMID:7070502; located in, EXP PMID:6852015
- mmdC (Methylmalonyl-CoA decarboxylase subunit gamma): located in, EXP PMID:6852015; located in, EXP PMID:7070502; located in, EXP PMID:6692834
- mmdA (Methylmalonyl-CoA decarboxylase subunit alpha): located in, EXP PMID:7070502; located in, EXP PMID:6692834; located in, EXP PMID:6852015
